hypermanganesemia with dystonia 2
Caenorhabditis elegans, Alliance of Genome Resources disease annotations

A hypermanganesemia with dystonia that is characterized predominantly by loss of motor milestones in the first years of life and has material basis in homozygous mutation in the SLC39A14 gene on chromosome 8p21.

Identifier: DOID:0080537
Synonyms: HMNDYT2
Parent terms: is a hypermanganesemia with dystonia
Evidence codes: IEA electronic annotation

Associated genes (1):
- zipt-15 (Zinc transporter ZIP8): implicated via orthology, IEA based on SLC39A14 (Hsa)
